# Basal cell carcinoma

Organism: Mus musculus
Source: miEAA, KEGG mature

microRNAs (154):
mmu-miR-1192, mmu-let-7c-5p, mmu-miR-326-3p, mmu-miR-340-5p, mmu-miR-1a-3p, mmu-miR-205-5p, mmu-miR-3089-5p, mmu-miR-190a-5p, mmu-miR-466k, mmu-let-7b-5p, mmu-miR-15a-5p, mmu-miR-291b-3p, mmu-miR-185-5p, mmu-miR-425-5p, mmu-miR-324-3p, mmu-miR-669a-3-3p, mmu-miR-466n-3p, mmu-miR-129-5p, mmu-miR-680, mmu-miR-675-3p, mmu-miR-31-5p, mmu-miR-223-3p, mmu-miR-20a-5p, mmu-miR-344e-3p, mmu-miR-23a-3p,
mmu-miR-376c-3p, mmu-miR-26b-5p, mmu-miR-669j, mmu-miR-138-5p, mmu-miR-467a-5p, mmu-miR-669m-5p, mmu-miR-541-5p, mmu-miR-673-5p, mmu-miR-370-3p, mmu-miR-1195, mmu-miR-448-3p, mmu-miR-669i, mmu-miR-323-3p, mmu-miR-297a-5p, mmu-miR-410-3p, mmu-miR-669c-3p, mmu-miR-5125, mmu-miR-362-3p, mmu-miR-202-3p, mmu-miR-501-5p, mmu-miR-301b-3p, mmu-miR-210-3p, mmu-let-7i-5p, mmu-miR-188-3p, mmu-miR-690,
mmu-miR-9-5p, mmu-miR-183-5p, mmu-miR-194-5p, mmu-miR-466n-5p, mmu-miR-184-3p, mmu-miR-687, mmu-miR-16-5p, mmu-miR-3072-3p, mmu-miR-369-3p, mmu-miR-17-5p, mmu-miR-434-3p, mmu-miR-669h-3p, mmu-miR-804, mmu-miR-511-3p, mmu-miR-126a-3p, mmu-miR-3082-5p, mmu-miR-742-3p, mmu-miR-544-5p, mmu-miR-29b-1-5p, mmu-miR-709, mmu-miR-200a-3p, mmu-miR-7b-5p, mmu-miR-1941-3p, mmu-miR-106b-5p, mmu-miR-669a-3p,
mmu-miR-491-5p, mmu-let-7a-5p, mmu-miR-297b-3p, mmu-miR-466m-5p, mmu-miR-3065-5p, mmu-miR-139-5p, mmu-miR-466d-5p, mmu-miR-142a-5p, mmu-miR-669e-5p, mmu-miR-466q, mmu-miR-3963, mmu-miR-155-5p, mmu-miR-19a-3p, mmu-miR-344d-3p, mmu-miR-27a-3p, mmu-miR-324-5p, mmu-miR-203-5p, mmu-miR-466e-3p, mmu-miR-466a-3p, mmu-miR-466h-5p, mmu-miR-154-5p, mmu-miR-669k-3p, mmu-miR-1264-3p, mmu-miR-1961, mmu-miR-24-3p,
mmu-miR-98-5p, mmu-miR-374b-5p, mmu-let-7g-5p, mmu-miR-30e-5p, mmu-miR-449a-5p, mmu-miR-499-5p, mmu-miR-128-3p, mmu-miR-467f, mmu-miR-669f-3p, mmu-miR-3113-5p, mmu-miR-294-3p, mmu-miR-466f-3p, mmu-miR-1958, mmu-miR-26a-5p, mmu-miR-10b-5p, mmu-miR-181a-5p, mmu-miR-467g, mmu-miR-466j, mmu-miR-146a-5p, mmu-let-7e-5p, mmu-miR-143-5p, mmu-miR-29b-3p, mmu-miR-291a-3p, mmu-miR-148a-3p, mmu-miR-466d-3p,
mmu-miR-466l-5p, mmu-miR-758-3p, mmu-miR-1912-3p, mmu-miR-378b, mmu-miR-1897-5p, mmu-miR-125b-5p, mmu-miR-466o-3p, mmu-miR-654-3p, mmu-miR-126a-5p, mmu-let-7f-5p, mmu-miR-362-5p, mmu-miR-466i-5p, mmu-miR-3059-5p, mmu-miR-3078-5p, mmu-miR-140-5p, mmu-miR-466m-3p, mmu-miR-344-3p, mmu-miR-669o-3p, mmu-miR-302d-3p, mmu-miR-669m-3p, mmu-let-7d-5p, mmu-miR-206-3p, mmu-miR-124-3p, mmu-miR-3966, mmu-miR-19b-3p,
mmu-miR-703, mmu-miR-329-3p, mmu-miR-295-3p, mmu-miR-495-3p
